Organism: Homo sapiens
Source: ChEA3 tissue library, prostate
Content: genes co-expressed with the factor in samples of this tissue

Co-expressed genes (300):
RC3H1, NHLRC2, ZNF37A, MDM4, ZBTB37, ASH1L, NFIA, FAM186A, TRIM44, AGO3, LCOR, SBF2, MINDY2, RP11-551L14.4, ZNF37BP, RSF1, CPEB3, FBXL20, MRTFB, NOTCH2NLA, MPV17L, ZNF382, ZNF611, ZNF667, GPR155,
PHC3, DRC8, SCYL3, USF3, ZFP14, INSYN2A, ZNF431, CFL1P1, ATAD2B, XRRA1, ZNF268, FAM227A, DAAM1, DDI2, TET1, ZNF124, RSKR, TYW5, CATSPER2, TNRC6B, RUFY2, FAM47E, B3GALT2, KRABD5, ZNF546,
TRIM33, UBN2, CD84, BBIP1, ZNF506, C2orf81, BPTF, MYO9A, SCAF11, FRA10AC1, ZNF621, TOR1AIP2, CEP350, SFXN2, KMT2A, ZNF674, GABPB2, PCBD2, ZNF557, ZNF493, MBD5, SFT2D2, PLEKHA5, ICA1L, ZBTB25,
RNF169, BMS1P1, RABGAP1L, NKTR, CTD-2245F17.3, SLC25A16, PBX1, EPC1, TET2, SLC60A2, HOOK3, MYSM1, INO80D, MAN1A2, ZDHHC15, SMG1, LHX4, POU5F2, SOX6, RPL32P3, ESRRG, ZNF570, TUT4, NEK5, MACF1,
ZNF33B, FAM9C, PLXDC2, ZNF264, VPS13C, ZNF660, MLH3, SLC24A1, ZNF529, CCL22, ZNF891, RP11-453N18.1, ZNF280D, ZNF708, ARL17B, MS4A2, RP11-646I6.3, ZNF33A, ETFBKMT, IGSF6, NBPF9, DMAC2L, ZNF141, EP400P1, ADH4,
PFN1P2, ASPA, PTGES3L, TRDMT1, RAB3B, PATJ, GPLD1, RP11-849H4.2, CD226, KATNAL2, ZNF829, DNAH14, WHAMMP2, TTLL7, ZNF426, RP11-226E21.4, HELZ, VTI1A, USP6NL, TEX9, LPP, ZNF641, ZC3H6, CLEC16A, HYCC2,
N4BP2L2, ZNF549, ZNF233, TRMT10B, POGZ, SYT15, CCDC66, SMAD2, SPATA17, KIR3DX1, ZNF788P, DIP2C-AS1, GCC2, ATF7IP, PCNX2, FAM221A, CTCFL, IKZF3, SCAI, USP49, ZNF470, LRP2BP, RRP8, PDE3B, RP11-157K17.5,
ZNF169, HLA-DQA1, LRCH3, ZNF766, ZNF483, TRIM66, EXOSC6, CRYBB2P1, PCDHGA8, ELK4, ARID4B, ZNF844, CCDC186, TBC1D12, GK5, ARIH1, TARBP1, ZNF26, NEDD4, ZNF587, ARHGAP12, ZNF713, SREK1, ODF2L, MED28,
CTD-2026D20.3, LRMDA, GDAP2, ZNF8, RP11-176H8.1, FOXL2NB, SLC35A3, CACNB2, NCBP3, ABCA6, NIBAN3, SNX29P2, RP11-455G16.1, DNASE1, UBAP1L, MYO18A, ZNF527, ATXN2, ANKS4B, NFAT5, LTO1, SLFN12L, AC092881.1, SLX4IP, ZNF791,
ABRAXAS1, HERC2P9, KIAA0825, ZBED6, ZNF283, ATM, CASP16P, ZNF33BP1, TRMT9B, CCDC7, NRDE2, BAZ2B, ZNF70, ACTR3C, VPS13D, CDC20B, HERC2P5, ZBTB8A, PIK3C2A, GPR18, TSPAN19, NLRC3, NXNL2, TTC17, LCN15,
TIGD1, CFAP70, CTD-2554C21.2, RALGAPA1, AF111168.1, USP34, GPATCH2L, CHD9, SAG, ZNF562, CYB5R5, SLC6A20, ZNF644, FRRS1L, PARD3B, REV3L, ZNF850, PIAS2, MS4A7, C6orf163, RPAP2, PCF11, ZNF347, AAK1, BRWD1,
PUS7L, RP11-124L9.2, ZFP82, GPALPP1, RP11-583F2.1, FFAR4, DCLRE1C, MAPKAPK5, NOPCHAP1, MGA, ACVR2B, ZNF548, HERC2P8, ZSCAN5A, RPP14, SGK3, CEP43, SCAND2P, ZNF333, RP11-142C4.5, NCOR1, ZNF793, FNBP4, RIC3, ZNF320

Transcription factor: POU2F1 (POU class 2 homeobox 1)
